ChaGo-K-1
Homo sapiens, Enrichr library DepMap CRISPR GeneDependency CellLines 2023

Set type: genes whose CRISPR knockout reduces the fitness of a cancer cell line
Resource: https://depmap.org/

Genes (220):
NUP58, NSRP1, ITGB5, ZC3H13, TRIT1, MRPS27, ATXN10, VPS53, KRTAP4-3, IER3IP1, CLPB, ARHGAP11A, EIPR1, HNRNPA1L2, COG4, TACC3, C1D, USP18, ATP5PO, CMC1, PRPF39, TAF13, EAF1, KAT2A, WBP4,
H2BC3, RBM10, MIX23, ARID2, MYBL2, PTP4A1, ANP32D, NSMCE4A, LGALS9B, DDA1, HEXIM1, UTP14A, FBXL5, RPIA, SLC4A7, IMPDH2, PDE4D, FBLIM1, ANKMY2, TRNAU1AP, TMX2, DNAJB12, ADCY6, ATIC, FIS1,
HAPSTR1, WAPL, C18ORF21, COG7, EIF5B, VPS54, PNKP, NMNAT1, ZBTB7B, MED7, PITRM1, TAPT1, CAD, CACNB3, PTGES3, VTI1B, CRYGD, SNRNP48, CYB5B, CWC25, NSMCE1, TAFAZZIN, RGP1, IFITM2, POLR3D,
INTS14, FLII, GGTLC1, YME1L1, DCAF15, GTSE1, BARD1, STX4, TEFM, BRCA1, PTBP1, CUL2, PDCL3, PNISR, NDUFA13, COG5, FAM204A, IDH3A, NSMCE2, MRPL54, CEP85, GOLGA8N, AQP7, FUBP1, MIOS,
KRTAP19-3, ZC3H3, MTHFD1, ZNF273, SCNM1, FAM25A, PRKACA, NDE1, FOXM1, INTS13, KRTAP4-9, PRKAG1, MMACHC, GOLGA8R, TMEM230, PRDM10, RNF40, ICE2, TENT4B, ZNF468, AGAP9, KCTD10, TNFRSF8, RGPD4, LUC7L2,
ADSS2, KRTAP5-3, TADA3, FPGS, UNC50, MTR, INTS15, THOC6, NAMPT, ATP5MJ, NACA2, HAPLN2, LCE1B, DHODH, UBE2S, ISCA1, H2AC7, KRT18, ATP5PF, UBE2V1, MT1G, STXBP3, LLPH, ATP5ME, BET1,
MCTS1, ATP5MG, CNN2, GART, ASH2L, KNTC1, TUFM, REXO2, ALG10B, TMEM242, TRAPPC2L, GOLGA6D, BRAP, COG6, NKTR, OR10C1, VPS52, TPRKB, TIMM8A, ZNF486, STEEP1, SCYL1, H1-7, CCDC144A, CHTOP,
UMPS, LRRC37A2, OR10A4, ZCCHC7, RAB6A, BRD2, IMMT, NAA35, TMEM167A, PTMS, KRABD5, CEP55, AIFM1, C9orf78, VEZT, PRAMEF20, LGALS9, LEMD2, IGLON5, MRPL11, RNF168, NXT1, SPAG5, SKIC2, TRIP13,
TSPYL5, ZNF91, POLR2M, CIT, KIF14, PDCD6IP, VCPIP1, GOLGA6L6, GMNN, POM121, PFAS, COG2, RFK, CAB39, ORC3, YIPF5, DNAJC19, APEX2, SPATA31A7, DDN
